RHPN2 (Homo sapiens): relations recorded in curated interaction databases

RHPN2 interacts with ATG5 (IntAct) [PMID 17353931]; BCL2L11 (IntAct/BioGRID) [PMID 26186194, 28514442, 33961781]; BSND (BioGRID) [PMID 33961781]; CFTR (IntAct) [PMID 26618866]; CIAO2A (BioGRID) [PMID 33961781]; EEF1AKMT3 (BioGRID) [PMID 33961781]; FTSJ1 (IntAct) [PMID 17353931]; HERC2P9 (BioGRID) [PMID 33961781]; HES6 (BioGRID) [PMID 33961781]; HLA-C (IntAct) [PMID 17353931]; HNF1A (IntAct/BioGRID) [PMID 17353931]; HRAS (BioGRID) [PMID 30639242]; KRAS (BioGRID) [PMID 30639242]; KRT18 (HPRD) [PMID 12473120]; NPAS1 (BioGRID) [PMID 33961781]; PPARD (BioGRID) [PMID 33961781]; RARG (IntAct/BioGRID) [PMID 21988832]; RHOA (IntAct/BioGRID/HPRD) [PMID 12221077, 12773565, 31871319, 34591642]; RHOB (BioGRID/HPRD) [PMID 12473120, 31871319]; SFN (IntAct/BioGRID) [PMID 15778465]; SMURF1 (BIND/HPRD) [PMID 15761153]; TGFBR1 (BIND/HPRD) [PMID 15761153]; TNFRSF10D (IntAct) [PMID 17353931]; TRAF6 (IntAct) [PMID 17353931]; TRIM25 (BioGRID) [PMID 29117863].
RHPN2 interacts with TRMO (IntAct/BioGRID) [PMID 26186194, 28514442, 33961781]; UBXN6 (BioGRID) [PMID 33961781]; VHL (IntAct) [PMID 17353931]; YWHAG (IntAct/BioGRID) [PMID 28514442, 33961781]; YWHAH (IntAct/BioGRID) [PMID 28514442, 33961781].